TG(18:1(11Z)/18:4(6Z,9Z,12Z,15Z)/18:2(9Z,12Z))
Homo sapiens, Harmonizome dataset HMDB Metabolites of Enzymes

Link: http://www.hmdb.ca/metabolites/HMDB49582
Set type: metabolite
Association: protein-metabolite associations by manual literature curation
Measurement: association by literature curation

Genes (34):
LPL, MOGAT2, CEL, APOC3, MOGAT3, CETP, PNLIPRP2, PLB1, PNLIP, APOE, LIPA, LIPF, CD36, PNPLA3, P4HB, MTTP, APOA4, MOGAT1, CPT1B, CPT1A, CES1, APOA5, LIPC, APOB, PNLIPRP1,
DGAT2, MGLL, LIPE, CPT2, LIPG, DGAT1, PNPLA4, APOA1, SLC27A1
